Organism: Homo sapiens
Source: Enrichr library huMAP
Set type: proteins that physically interact with the named protein or belong to its complex
Resource: http://proteincomplexes.org/

Genes (11):
ANK2, DNM1L, DPYSL3, HPCA, MAPT, NAPB, SNAP91, SNCB, STX1B, SYN1, VSNL1

Gene set: CDH13
